Gene list: PcG protein complex
Species: Homo sapiens
Database: Enrichr library Jensen COMPARTMENTS
Set type: proteins located in a subcellular compartment
Resource: http://compartments.jensenlab.org/

Genes (30):
RNF2, ASXL1, CBX4, PCGF1, PHC3, HDAC2, BMI1, PHC1, PHC2, PCGF6, PCGF2, BAP1, SUZ12, MTF2, EZH1, PCGF3, EZH2, CBX8, AEBP2, CBX2, PCGF5, EED, RING1, SCML2, RBBP4,
CBX6, UBAP2L, JARID2, RBBP7, CBX7
